Gene set: retinoic acid binding
Species: Homo sapiens
Database: Harmonizome dataset GO Molecular Function Annotations 2015
Description: Interacting selectively and non-covalently with retinoic acid, 3,7-dimethyl-9-(2,6,-trimethyl-1-cyclohexen-1-yl)-2,4,6,8-nonatetraenoic acid. (Gene Ontology, GO_0001972)
Link: http://amigo.geneontology.org/amigo/term/GO:0001972
Set type: molecular function

Genes (23):
- RARA (retinoic acid receptor alpha)
- IGF2R (insulin like growth factor 2 receptor)
- LCN12 (lipocalin 12)
- CRABP2 (cellular retinoic acid binding protein 2)
- UGT2B15 (UDP glucuronosyltransferase family 2 member B15)
- UGT2B4 (UDP glucuronosyltransferase family 2 member B4)
- UGT1A10 (UDP glucuronosyltransferase family 1 member A10)
- UGT1A8 (UDP glucuronosyltransferase family 1 member A8)
- UGT2B7 (UDP glucuronosyltransferase family 2 member B7)
- UGT1A4 (UDP glucuronosyltransferase family 1 member A4)
- UGT1A6 (UDP glucuronosyltransferase family 1 member A6)
- UGT1A3 (UDP glucuronosyltransferase family 1 member A3)
- CYP26A1 (cytochrome P450 family 26 subfamily A member 1)
- CRABP1 (cellular retinoic acid binding protein 1)
- UGT1A1 (UDP glucuronosyltransferase family 1 member A1)
- NR2F2 (nuclear receptor subfamily 2 group F member 2)
- LRAT (lecithin retinol acyltransferase)
- UGT1A7 (UDP glucuronosyltransferase family 1 member A7)
- UGT2B17 (UDP glucuronosyltransferase family 2 member B17)
- CYP26C1 (cytochrome P450 family 26 subfamily C member 1)
- UGT1A9 (UDP glucuronosyltransferase family 1 member A9)
- SERPINA5 (serpin family A member 5)
- CYP26B1 (cytochrome P450 family 26 subfamily B member 1)
